Gene list: LINC02042
Species: Homo sapiens
Database: Enrichr library lncHUB lncRNA Co-Expression
Set type: genes whose expression correlates most with the named gene across public RNA-seq samples
Resource: https://amp.pharm.mssm.edu/lnchub/

Genes (100):
ADAM20 ADAM32 AGO2 ANKRD61 ARL13A ARL5B ASIC5 ATP13A3 BOLL BRAF BRWD1 BRWD3 CCSER1 CD200R1L CHORDC1 CLDN20 DGKH DIAPH2 DLEU7 FAM47A FRYL FSIP2 GAN GCNT7 GDAP2
GLIPR1L1 GPCPD1 GPR18 GPR52 GPR82 HYCC2 INO80D INTS6 IQCM KDM7A LCOR LIN7C LPP MAP3K2 MKLN1 MMS22L N4BP2L2 NFAT5 NHLRC2 NUFIP2 OCLM OR10A2 OR10A5 OR13H1 OR1J1
OR1J2 OR1N2 OR2D2 PBOV1 PLEKHA3 POU5F2 PROX2 PRSS48 PTBP3 PUS7L RBM12B RC3H1 RLIM ROCK2 SHPRH SKIL SLC60A2 SLC9C1 SMAD5 SPDYE1 SPDYE5 SPMIP2 SUGT1 TAMM41 TAS2R13
TAS2R19 TAS2R3 TAS2R30 TAS2R31 TAS2R39 TAS2R4 TAS2R46 TAS2R50 TYW5 UBE3D UBN2 USP45 VMP1 VPS13A WDR74 XIAP ZNF121 ZNF124 ZNF207 ZNF283 ZNF451 ZNF460 ZNF518A ZNF891 ZNF91
